# ribosome

Organism: Homo sapiens
Source: Harmonizome dataset KEGG Pathways
Set type: pathway
Association: protein-pathway associations from curated pathways
Measurement: association by literature curation

An intracellular organelle, about 200 A in diameter, consisting of RNA and protein. It is the site of protein biosynthesis resulting from translation of messenger RNA (mRNA). It consists of two subunits, one large and one small, each containing only protein and RNA. Both the ribosome and its subunits are characterized by their sedimentation coefficients, expressed in Svedberg units (symbol: S). Hence, the prokaryotic ribosome (70S) comprises a large (50S) subunit and a small (30S) subunit, while the eukaryotic ribosome (80S) comprises a large (60S) subunit and a small (40S) subunit. Two sites on the ribosomal large subunit are involved in translation, namely the aminoacyl site (A site) and peptidyl site (P site). Ribosomes from prokaryotes, eukaryotes, mitochondria, and chloroplasts have characteristically distinct ribosomal proteins. (Gene Ontology, GO_0005840)

Genes (71):
RPS27 RPS2 MRPL13 RPL31 RPS13 RPL27 RPL14 RPL41 RPL18A RPL24 FAU RPL3L RPL32 RPL23AP2 RPS26 RPL13 RPL34 RPS25 RPL29 LOC441907 RPL12 RPS23 RPL35 RPL39 RPS6
RPS10 RPS16 RPL35A RPSA RPL37A RPS26P10 RPL30 RPS21 RPL9 MRPS7 LOC390876 RPL6 RPS3A RPL13A RPL22L1 RPL26 RPL3 RPL11 RPS5 RPS29 RPL23A RPL27A RPS8 RPL7 RPS4Y1
RPL36AL RPL28 RPL38 RPS18 RPS7 RPL18 RPS20 RPS28 RPS15A RPL37 RPS24 RPL36A RPS11 RPS9 RPS3 RPL10L RPL8 RPL10A RPL21 RPS12 RPL19

Link: http://www.genome.jp/kegg/pathway/hsa/hsa03010.html
